microRNA set: complement component C1q complex (GO:0062167)
Species: Homo sapiens
Database: miEAA, GO Annotations indirect mature

microRNAs (2):
hsa-miR-26b-5p, hsa-miR-335-5p
